Organism: Danio rerio
Source: FishEnrichr library Phenotype GeneRIF
Set type: genes linked to the term through PubMed papers that mention both

Genes (12):
osbpl2a, ezh2, osbpl2b, pitx2, nkx2-5, tnfa, foxi1, mecp2, aqp8a.1, wnt4, mtch2, 192346

Set: embryonic digestive tract development
